NCC-MPNST2-C1
Homo sapiens, Enrichr library DepMap CRISPR GeneDependency CellLines 2023

Set type: genes whose CRISPR knockout reduces the fitness of a cancer cell line
Resource: https://depmap.org/

Genes (190):
TBC1D8, CENPP, TRIR, NCKAP1, ESCO2, SOX9, VPS52, CCDC12, KIF18B, SHOC2, OR1E2, BRAT1, WSB2, ACTR1B, POGZ, RGPD4, NAA35, ABHD17A, ENDOG, PTK2, H3-4, TPRKB, CRYGD, ASCC3, FOSL1,
PKN2, BRCA1, CAND1, OR4N2, MPRIP, SORT1, BCDIN3D, CBX1, CHTF8, KATNB1, DYNC1LI2, SUZ12, LRRC37A2, PITRM1, UBA6, FIS1, SRRM2, NDUFA2, MARCHF5, FBLIM1, SCAF1, KRTAP9-6, ATP5PO, MSL1, SAFB,
JMJD6, CDK6, PPME1, PDCL3, SAP130, CNOT11, SNRNP48, RBSN, LIG1, PDGFRA, TAF1D, MCMBP, NPEPPS, ATP5IF1, SLC39A10, TXNRD1, BARD1, PC, H2AC25, NME2, WAC, LCMT1, MIMS1, RNF181, SPATA31A7,
TXNDC9, LAMTOR4, ALG10B, ZNF468, MAPK1IP1L, ATP5MG, PRRC2A, KRAS, CDC25A, H2BC3, TBL1XR1, ATXN10, WDR73, THOC6, SEPSECS, PRKAR1A, GATAD2A, PRCC, OR4C46, REV1, UBR5, WARS2, KIF22, ITGAV, IGLON5,
CYB5R4, VPS54, USP1, FERMT2, STARD7, C1QTNF4, DIDO1, ARHGAP11A, MT1G, HEXIM1, C1QBP, DCTN1, PALB2, LST1, KIFBP, MED7, APEX2, NUP35, ALX3, ZC3H13, IMMT, SETDB1, CASC3, C1D, KHSRP,
WWTR1, FGFR1OP2, ZNF143, ZNF730, KDM8, CIP2A, MLX, CPD, PSTK, DLG5, VEZT, SLX9, PPIAL4G, EXOC4, EEFSEC, ATP13A1, UFL1, RAB1A, TIPRL, JUN, FAM168A, ZNF322, TSC22D2, SNRPA, SPAG5,
CNOT9, SPMAP1, TLN1, SLC25A38, PLEKHM1, NASP, ZDHHC24, USE1, VCPIP1, CD2BP2, NUP58, EPOP, TRIM43, NDE1, ARID5A, UBE2V1, KRT33A, CADM4, FANCM, EGR2, GOLGA6L6, GMNN, NSMCE2, DICER1, ZNF593,
TTYH2, LMNB1, GJA3, GPATCH1, RELA, PDCL, PNISR, DHX35, ANKRD39, PIK3R4, CTDNEP1, STAMBP, MT2A, MRPL24, UBB
